Phenotype: oxidative stress
Species: Rattus norvegicus
Database: Rat Genome Database, Mammalian Phenotype annotations
Description: condition characterized by an accumulation of free radical groups in the body, which creates a potentially unstable and damaging cellular environment linked to tissue damage, accelerated aging, and degenerative disease; can result from many factors, including exposure to alcohol, medications, poor nutrition, trauma, cold or toxins; may be indicated by low antioxidant levels measured in blood plasma
Identifier: MP:0003674
Parent terms: is a abnormal redox activity

Genes whose perturbation gives this phenotype (6):
- Atm (ATM serine/threonine kinase): PMID:28007901
- Ddah1 (dimethylarginine dimethylaminohydrolase 1): PMID:31402164
- Il1rl2 (interleukin 1 receptor-like 2): PMID:32048631
- Nox4 (NADPH oxidase 4): PMID:26644237
- Pon1 (paraoxonase 1): PMID:30262871
- Sod3 (superoxide dismutase 3): PMID:31972339
